Organism: Homo sapiens
Source: singleCellBase
Tissue: Epididymis

Markers, PMID 32855272 (4):
GNAT2 Gnb3B Gngt2A Opn1Lw1

Cell type: Basal cells, Epididymis
Papers: An atlas of human proximal epididymis reveals cell-specific functions and distinct roles for CFTR
